type I activin receptor binding
Rattus norvegicus, Gene Ontology annotations

Binding to a type I activin receptor.

Identifier: GO:0070698
Parent terms: is a activin receptor binding
Aspect: molecular function
Evidence codes: IEA electronic annotation; ISO sequence orthology

Genes annotated directly (3):
- Cripto (cripto, EGF-CFC family member): enables, ISO
- Smad6 (SMAD family member 6): enables, IEA; ISO
- Nodal (nodal growth differentiation factor): enables, IEA; ISO
